Organism: Homo sapiens
Source: singleCellBase
Tissue: Colon

Markers, PMID 31730855 (36):
ANAPC5 ARFGEF3 CMTM6 COMMD6 CUTA DIP2C-AS1 EEF1G FTL GABARAP GCH1 GEM GPR160 GUCY2C H3-3A IRF8 MCRIP1 NBDY NISCH PCLO PGLYRP2 PLPP5 PSMC4 RAMP1 RANBP2 RGS2
RPL7A RPS12 RPS14 RPS23 SELENOK SNU13 SRP14 STMN1 TPPP3 WHRN ZNF10

Markers, PMID 31730855 (36):
ANAPC5, ARFGEF3, CMTM6, COMMD6, CUTA, DIP2C-AS1, EEF1G, FTL, GABARAP, GCH1, GEM, GPR160, GUCY2C, H3-3A, IRF8, MCRIP1, NBDY, NISCH, PCLO, PGLYRP2, PLPP5, PSMC4, RAMP1, RANBP2, RGS2,
RPL7A, RPS12, RPS14, RPS23, SELENOK, SNU13, SRP14, STMN1, TPPP3, WHRN, ZNF10

Cell type: Enteroendocrine cells, Colon
Papers: Mucosal Profiling of Pediatric-Onset Colitis and IBD Reveals Common Pathogenics and Therapeutic Pathways
